GO term: polyphosphate biosynthetic process
Species: Escherichia coli K-12
Database: Gene Ontology annotations
Description: The chemical reactions and pathways resulting in the formation of a polyphosphate, the anion or salt of polyphosphoric acid.
Identifier: GO:0006799
Synonyms: polyphosphate anabolism; polyphosphate biosynthesis; polyphosphate formation; polyphosphate synthesis
Parent terms: is a polyphosphate metabolic process; is a biosynthetic process
Aspect: biological process
Evidence codes: IBA biological aspect of ancestor; IDA direct assay; IEA electronic annotation

Genes annotated directly (1):
- ppk (polyphosphate kinase): acts upstream of or within, IDA PMID:2164013 | involved in, IEA; IBA
